# GOBP_ADENYLATE_CYCLASE_MODULATING_G_PROTEIN_COUPLED_RECEPTOR_SIGNALING_PATHWAY

Organism: Mus musculus
Source: MSigDB 2026.2.Mm, GO biological process

adenylate cyclase-modulating G protein-coupled receptor signaling pathway

Members (316):
Gpr6, Mrgpra2a, Mc5r, Fpr3, Tacr3, Gna13, Ramp1, Grk2, Grm1, Chrm5, Adgrf5, Casr, Grk5, Adcy9, Akap5, Apela, Pthlh, Rap1b, Gabbr2, Adgrf1, Pln, Nmur1, Opn4, Avpr1b, Tbxa2r,
Rgs2, Chrm2, Mc3r, Palm, Marco, Adra2c, Glp2r, S1pr5, Gpr88, Prkar2b, Gpr174, Gpr68, Aplnr, Pde4d, Gpr35, Gnao1, Rapgef4, Gnai3, Adgrl3, a, Mrgprx2, Gipr, Cxcl9, Or51e2, Atp2b4,
Grik3, Drd4, Prkx, Adrb3, Grm3, Pomc, Gm527, Adcy6, Mrgprx1, Oxgr1, Tac1, Edn1, Tacr2, Rims2, Grm7, Mrgpre, Cxcr4, Prmt5, Trh, Chlsn, Mrgpra6, Gcg, Gpr101, Abca1, Gpr4,
Taar7d, Gprc6a, Npy, Mrgprb2, Grm8, Grm6, Adra2a, Htr4, Ptgdr2, Mrgpra3, Oprk1, Nmur2, Hrh3, Taar6, Gpr15lg, Nos1, Vipr2, Gpr157, Gnat2, Drd2, Galr1, P2ry12, C3ar1, Rit2, Mgrn1,
Insl3, Adgrf3, Gpr18, Oxtr, Pde3a, Gpr3, Cnr2, Adgrg4, Mchr1, Glp1r, Galr2, Tshr, Akap12, Gna14, Chrm4, Mrgprb1, Npb, Or1a1b, Vipr1, Adcy7, Lpar2, Mrgprd, Gper1, Adcy8, Ucn3,
Or1a1, Pde10a, Sctr, Adgrd1, Agrp, Adcyap1r1, Npr3, Mc1r, Sstr4, Gpr62, Adcy4, Adgrg5, Gsk3a, Pth2r, Adm2, Ptgir, Drd3, Gpbar1, Ptger1, Mrgpra9, Htr5a, Itgb3, Cxcl12, Adrb1, Mrgpra1,
Taar9, Gnaz, Avpr2, Gpr171, Mtnr1a, S1pr2, Htr7, Mrgpra2b, S1pr3, Gpr26, Psap, Gpr161, Gnai2, Mrgpra4, Sstr2, Npy1r, Gnaq, Rxfp2, Adm, Htr1d, Opn3, Gpr37, Taar1, Adra1d, Adcy1,
Or6a2, Hcar1, Mc4r, Adgrf4, Gnas, Ucn2, Gnai1, Dgkq, Gip, Taar5, Avp, Pf4, Rap1a, Gpr15, Adora1, Adissp, Lhcgr, Aplp1, Rapgef2, Gpr37l1, Rln1, Htr1a, S1pr1, Fshr, Cacna1d,
Adgrf2, Ffar4, Adcyap1, Grm5, Smo, Oprl1, Ptger2, Ric8a, Gpr12, Adra2b, Ramp2, Adgrg3, Gnat3, C5ar1, Adora2a, Prkar1a, Ramp3, Gpr176, Lpar1, Adcy3, Prkar1b, Ffar3, Crtc3, Gal, Calca,
Mas1, Drd1, Oprm1, Pde4a, Tacr1, Pth, Gpr119, Arrdc3, Gm45837, Adcy5, Gna11, Hrh4, Mrgprb8, Cxcl10, Mrap, Adrb2, Ednra, Gabbr1, Pde4b, Oprd1, Gpr61, Rxfp1, Mrap2, Flna, Ptger4,
Cnr1, Chrm1, Ghrh, Gphb5, Ptgfr, P2ry1, Htr6, Iapp, Or4m1, Drd5, Mrgprb4, Fpr2, Adgrg2, Tcp11, Gcgr, Gnal, Crhr1, Plcb3, Adora3, Lpar3, Agt, Tac2, Chrm3, Prkar2a, Adra1b,
Fbn1, Htr1f, Htr5b, Nherf1, Ptger3, Cxcr3, Calcb, Prkaca, Sstr5, Gnat1, Grm4, Mrgprg, Calcrl, Prkacb, Adcy2, Ghrhr, Adora2b, S1pr4, Grm2, App, Apln, Mc2r, Pth1r, Psapl1, Crhr2,
Gpr146, Sct, Vip, Calcr, Gpha2, Tmem116, Npy2r, Rack1, Adgrg6, Adra1a, Htr1b, Cort, Gpr65, Gna12, Nrxn1, Gna15

Exact source: GO:0007188
